# hsa-miR-92a-1-5p

Organism: Homo sapiens
Source: DIANA-TarBase v9

Targets supported by CLASH (2):
MBLAC2, SLC2A4

Targets supported by CLASH, PAR-CLIP (1):
- GTPBP4 (GTP binding protein 4)

Targets supported by HITS-CLIP (216):
AARS1 ACTN1 ACTN4 ACVR1 ADAM19 ADAM9 ADGRA3 ALAD AMFR ANKRD17 ANXA2 AOX1 APPL1 ARHGAP29 ARHGAP5 ARID2 ARPC4 ATF3 ATP1B1 ATP2B4 BAG4 BCL6 BLTP1 BRD3 BRD4
C6orf62 CAP2 CBL CBX5 CCAR2 CD44 CENPV CKB COP1 COPS4 CPEB4 CRTC2 CSNK1A1 CTDNEP1 CTNNB1 CYP1B1 DDX5 DERPC DHX16 DHX29 DIAPH1 DNAJC27 DNMBP DNMT1 DPYSL2
DUSP6 DYNC1H1 EEF1G EGFR EIF3L EIF4G1 ELAVL1 EMSY ENPP2 ENSG00000255508 ENSG00000256206 ENSG00000262526 ENSG00000271741 ENSG00000283761 ENSG00000291302 EPC2 EPHA2 ERBB2 ERP44 EXTL3 FAM120A FAR1 FAT4 FBXO38 FLII
FLNB GABPB1 GANAB GBF1 GRB2 HNRNPA2B1 HSP90AB1 IDUA INTS9 ITPR1 JKAMP JOSD1 KCNJ2 KDM3A KDM6B KMT2C KPNA1 L3MBTL3 LGALS1 LMNB1 LSM14A MAP3K2 MCM4 MECOM MFSD8
MKRN1 MLLT10 MT2A MTREX MYC MYOF NAV1 NAV2 NBAS NFE2L1 NIBAN2 NOTCH2 NPTX1 NR2F2 NRAS NUFIP2 NUP155 NXF1 OCRL ORC3 OSBP OSBPL8 PAK1 PALS1 PEX1
PHF3 PI4KA PIKFYVE PIP4K2B PIP4P1 PLAGL1 POLD2 POLG POM121C PPFIA1 PPIF PPP1R18 PPP2R3A PRELP PRPF8 PRRC2A PRTG PSAP PSMA1 PSMB2 PTCD3 PXDC1 RAI14 RALA RAP2B
RBM27 RBM27-POU4F3 RBM39 RBMS1 RGL2 RNF128 RPN2 SACM1L SAP130 SBNO1 SEC31A SERINC1 SF3B2 SFMBT1 SGK1 SLC12A6 SLC35A3 SLC3A2 SLC44A2 SLC5A3 SMARCA4 SMARCC2 SMC1A SMC2 SMG5
SMIM19 SOCS3 SP4 SRF STK38 TAF2 TAF5 TANC1 TBCEL TBKBP1 TET2 TEX2 TFG TGFBR2 TMCC1 TMEM59 TNRC6B TOP1 TOP2A TOP2B TOX2 TPR TSC22D2 TUBA4A UBE2H
UBE2Z UBQLN1 UBQLN2 ULK1 USP22 VEGFA VIRMA VTA1 WASHC4 WDFY3 WIZ YY1AP1 ZFAND3 ZFYVE26 ZMYM6 ZMYND8

Targets supported by HITS-CLIP, PAR-CLIP (51):
AGO2 ANKRD52 ARID1A ATF2 CCAR1 CHTF8 CREB3L2 DDX17 DHX15 EIF3D EIF4G2 EP300 ETS1 FOXJ2 FXR2 GNB1 GPRC5A HIPK1 HIPK3 HNRNPUL1 HUWE1 LATS1 LCOR LDLR LGR4
LRRC8A MAPKAP1 MEX3A NCAPD2 NIPBL NPC1 POGK PSMB7 RANBP9 RBM12 RC3H1 RPA1 RPRD2 SEC24B SEC24D SMAD5 SUPT16H TET3 THBS1 TPP1 TPX2 UBAP2L ZFHX3 ZNF142 ZNF384
ZNF827

Targets supported by PAR-CLIP (673):
AACS, AAGAB, ABCF2, ABR, ACACA, ACAD10, ACAP1, ACE, ACTB, ACTG1, ACTR1A, ACTR2, ACVR2B, ADNP, ADO, ADSS1, AHR, AJUBA, AMBRA1, AP1B1, APOBEC3A, ARFIP1, ARHGAP35, ARHGEF39, ARL6IP5,
ARL8A, ASH1L, ASZ1, ATP11B, ATP2B1, ATXN1, AUP1, AURKB, AXL, AZI2, AZIN1, BABAM2, BAHD1, BASP1, BAZ1B, BCL2, BCLAF1, BECN1, BEND3, BICRAL, BMP2, BRPF3, BTBD1, BTBD3, BTG2,
BTN2A2, BUB1, BUB3, BYSL, C1GALT1, C2CD5, C3orf38, C5AR1, C5orf22, CACNA1G, CALR, CAMTA1, CBFA2T2, CBR1, CBX1, CCDC120, CCDC18, CCDC32, CCDC6, CCDC88A, CCND1, CCNT1, CCP110, CCT4, CD2AP,
CD70, CD74, CDC40, CDK11B, CDK13, CDK4, CDK6, CDK9, CELF1, CENPT, CEP97, CERS2, CHAC1, CHD9, CHIC1, CHM, CHML, CHMP5, CHORDC1, CIT, CLDN12, CLEC2D, CLIC5, CLPTM1, CMTR1,
CNNM4, CNOT1, CNOT4, CNPPD1, COBLL1, COQ10B, CPA4, CPNE3, CPS1, CPSF6, CPTP, CREBBP, CREG1, CRK, CRY2, CRYBG1, CS, CSDE1, CSNK2A1, CUL3, CUX1, DAG1, DCAF5, DCTN4, DDB2,
DDX21, DDX3X, DDX46, DEK, DEPDC1, DGAT1, DHDDS, DHX30, DICER1, DKC1, DNAJA2, DNAJB6, DPY19L4, DR1, DRAM1, DSE, DTNA, DUSP14, DUSP16, DUSP7, DVL3, ECI2, EDC4, EHD4, EIF1,
EIF2A, EIF2S2, EIF3I, EIF4A1, ELF1, ELMO1, ELOA, ENSG00000248751, ENSG00000258311, EPB41, EPM2AIP1, EPRS1, ERF, ERH, ETV1, EWSR1, EXOC1, EXT2, FADS2, FAM168A, FAM193A, FAM53C, FASN, FBRS, FBXO10,
FBXO45, FBXO8, FGD4, FGFR3, FH, FHDC1, FHIP1B, FIGN, FMR1, FN1, FNDC3B, FNTA, FOSL2, FOXJ3, FOXO1, FPGT-TNNI3K, FUBP1, G2E3, GARRE1, GAS2, GATA2, GATA6, GATAD2A, GATAD2B, GBP2,
GBP4, GCLM, GFPT1, GINS2, GINS3, GLRX, GMNN, GNAI3, GNPDA1, GNPDA2, GNPNAT1, GOLGA3, GOLPH3, GOSR1, GOT2, GPANK1, GPI, GRAMD1C, GRM6, GSE1, GSK3B, GSPT2, GSR, GTF2A1, GTF3C2,
GTF3C4, GTPBP1, GZF1, H2AC11, H2AX, H4C8, HAPSTR1, HAS1, HAUS1, HCFC1, HDAC5, HMGA1, HMGA2, HNRNPF, HNRNPK, HNRNPM, HOMEZ, HSDL1, HSF2, HSPA13, HSPA5, HYCC1, HYLS1, IDH3A, IFIT1,
IFRD1, IKZF5, IL6ST, ILK, ING3, INO80D, INTS1, INTS7, IRAK1, IRF2BP2, IRS1, ITGA5, ITGAV, IVNS1ABP, JADE1, JARID2, JMJD1C, JMY, KBTBD6, KCNQ2, KDM4A, KDM6A, KHSRP, KIAA0930, KIF14,
KLF11, KLF4, KLF6, KLHL14, KLHL25, KLHL8, KNSTRN, KPNA6, LAPTM5, LARP1, LARP4, LBR, LCLAT1, LCP1, LIN28B, LINC02693, LITAF, LNX2, LOC128125822, LPCAT4, LRIF1, LRP2, LRPPRC, LRRC58, LRRC8C,
LY75, MADD, MAP2K7, MAP3K21, MAPK8IP3, MARCHF7, MAST3, MAX, MBD2, MCL1, MCM7, MCMBP, MED1, MED13, METTL21A, MGLL, MIA3, MITF, MKNK2, MLEC, MLNR, MOB3A, MON2, MPDU1, MSANTD4,
MSANTD7, MSL2, MT-CYB, MT-ND1, MT-ND2, MT-ND3, MT-ND4, MTMR3, MTPN, MTR, MVD, MXD4, MYO1C, MYO1E, MYO5B, MZT1, NAA60, NACC1, NBN, NCR3LG1, NECTIN1, NFAT5, NFATC3, NFKB1, NFKBIA,
NHLRC2, NIFK, NLE1, NME1-NME2, NMT1, NOL9, NOLC1, NONO, NOP56, NPRL3, NQO1, NR1D2, NT5C2, NUAK1, NUCLEOLIN, NUP188, NUP205, NUP42, NUSAP1, OAZ1, OGT, OLR1, OMA1, ONECUT2, OTUD7B,
OXA1L, OXR1, P2RY2, PABPC1, PABPN1, PAFAH1B2, PAK2, PALM2AKAP2, PARP1, PATL1, PAX9, PCBP1, PCDH7, PCF11, PCGF3, PCNP, PCNX1, PCYT1A, PDCD11, PDZD8, PET117, PFAS, PFN2, PGRMC2, PHC3,
PHKA2, PHLPP2, PIAS1, PIAS2, PIK3R6, PITX1, PLA2G15, PLAGL2, PLCB3, PLCL1, PLEKHA1, PLEKHF2, PLK1, PLPP3, PMPCA, PNPLA4, POFUT4, POLR2A, POLR2F, POLR3D, POLR3G, PPM1B, PPP1R12B, PPP2R1A, PPP4R3B,
PPP6C, PRCC, PRG4, PRKAB2, PROK2, PROSER1, PRPF19, PRPF38B, PRR14L, PRRC2C, PRUNE1, PSMA2, PSMD7, PSME3, PSME4, PSRC1, PTBP1, PTBP2, PTK2, PTPRD, PTPRS, PUS7L, PYGB, RAB11A, RAB30,
RAB5B, RAB5C, RAB5IF, RACK1, RAD21, RALGAPB, RANBP2, RANBP6, RAP1A, RASSF8, RBM18, RBM26, RBM47, RBMX, RCC1, RELCH, REV3L, RFTN1, RGCC, RHOB, RHOBTB3, RICTOR, RIF1, RIN2, RIPK2,
RMP64, RNF111, RNPS1, RORA, RPA2, RPL15, RPL17-C18orf32, RPL30, RPL6, RPL8, RPS23, RRAGA, RRS1, RTL8A, RTN4RL2, S1PR1, SACS, SAMD4B, SAMD8, SAMD9L, SCRIB, SCYL1, SDHB, SEC22A, SEPTIN2,
SERINC3, SETD5, SF3B1, SF3B3, SGTA, SHC3, SHISA5, SHOC2, SIRAL1, SIRT7, SKIC2, SLAIN2, SLC1A5, SLC25A16, SLC25A6, SLC30A1, SLC38A12, SLC38A2, SLC41A1, SLC7A5, SLIT2, SMAD4, SMAD7, SMG7, SMNDC1,
SMOC1, SNX18, SON, SOS1, SPATA13, SPEN, SPTBN1, SRP14, SRRM2, SSH2, STAM2, STARD3NL, STARD7, STAU1, STIL, STMN1, STOM, STRADA, STT3A, SUGP2, SWAP70, TAB2, TAB3, TAF1B, TBC1D22B,
TBC1D2B, TCERG1, TCF20, TCIRG1, TFIP11, TIFA, TIMCC, TKT, TLE4, TLK1, TLL1, TMBIM6, TMEM168, TMEM223, TMTC2, TNPO2, TNRC6A, TNRC6C, TP53INP1, TRIM28, TRIM33, TRIM38, TRIOBP, TRPS1, TSPAN33,
TSPYL1, TTC12, TTC17, TTC27, TTC39C, TTPAL, TUBA1B, TUBB, TXLNA, TXNDC11, TXNDC12, TYMS, TYW1, UBA2, UBE2B, UBE2C, UBE2M, UBE2Q1, UBE3C, UBE4A, UBN2, UBXN4, UCHL1, UCK2, UCMA,
UEVLD, UFD1, UPP1, USF3, USP13, USP3, USP4, USP45, VAMP7, VAPB, VASP, VCP, VGLL4, VPS13A, VPS26C, VPS52, WAC, WARS1, WASF2, WBP2, WDR26, WDR44, WDR45B, WDR5, WDR76,
WNK1, WRAP73, XIAP, XPNPEP1, XRCC5, XRN1, YIPF1, YIPF4, YLPM1, YTHDC2, YTHDF3, YWHAE, YWHAQ, ZBED6, ZBTB2, ZBTB25, ZBTB34, ZBTB41, ZC3H12C, ZCCHC2, ZCCHC24, ZCCHC3, ZCCHC9, ZDHHC17, ZEB1,
ZFP36L1, ZFPL1, ZMYM4, ZNF133, ZNF134, ZNF254, ZNF267, ZNF281, ZNF420, ZNF429, ZNF438, ZNF460, ZNF480, ZNF574, ZNF579, ZNF626, ZNF644, ZNF652, ZNF678, ZNF730, ZNF737, ZWILCH, ZXDA

Targets supported by qCLASH (3):
- GPX2 (glutathione peroxidase 2)
- MT-ATP6 (mitochondrially encoded ATP synthase 6)
- FTL (ferritin light chain)
